Disease: otosclerosis 11
Species: Xenopus laevis
Database: Alliance of Genome Resources disease annotations
Description: An otosclerosis that is characterized by onset of progressive hearing loss in the second to third decade of life and that has material basis in the locus associated with Forkhead Box L1 gene (FOXL1) on chromosome 16q24.
Identifier: DOID:0060928
Synonyms: OTSC11
Parent terms: is a otosclerosis
Evidence codes: IEA electronic annotation

Associated genes (2):
- foxl1.S (forkhead box L1 S homeolog): implicated via orthology, IEA based on FOXL1 (Hsa)
- foxl1.L (forkhead box L1 L homeolog): implicated via orthology, IEA based on FOXL1 (Hsa)
